Organism: Homo sapiens
Source: Enrichr library Jensen COMPARTMENTS
Set type: proteins located in a subcellular compartment
Resource: http://compartments.jensenlab.org/

Genes (69):
INS, APOA5, PNLIP, MYDGF, APOB, HES6, SUGP1, VLDLR, CITED2, CYP39A1, SRI, IRF6, POR, CETP, GATA2, DLL1, MTTP, ELOVL6, COG2, STARD8, APOA1, CD2AP, APOC1, PON3, APOA2,
F7, CXCL14, APOE, CES2, GET4, LIPC, PRND, HMGCR, PLTP, MXD4, HCAR2, C12orf57, APOD, ACLY, SCARF1, USF1, GFPT1, CYP7B1, GFPT2, TEAD2, ANGPTL3, PCSK9, CUBN, COG1, CSF1R,
APOC3, CRP, PCSK7, CREB3L3, LPL, MALL, A1CF, PEMT, GPLD1, LCAT, LPA, LDLR, APOC4, ALB, CA14, CYP7A1, APOC2, SCARB1, INSM2

Gene list: intermediate-density lipoprotein particle
